# EMX2 (empty spiracles homeobox 2)

Organism: Homo sapiens
Source: ChEA3 tissue library, colon
Content: genes co-expressed with the factor in samples of this tissue

Co-expressed genes (300):
GCM1, DAW1, CPEB1, MLLT3, CADM1, KCNJ3, GMFB, BTN3A2, MARCHF6, DPPA4, KCNJ2, ZNF302, KLLN, GSG1L, AXL, FGF23, ABC7-42418200C9.1, RPL21P75, AC068657.2, SRGAP2B, EIF4HP1, RP1-4G17.5, OR1C1, TFAP2C, SLITRK2,
RP4-559A3.7, KBTBD6, PLEKHA3, USP17L5, AC016739.2, CT55, EBF1, USP17L27, USP17L28, USP17L29, USP17L30, AC127070.1, RP11-1275J23.3, EEF1A1P5, NPM1P27, NCALD, RNF152P1, HNRNPH1P3, PRR13P5, DNAJB5P1, HMGB3P9, CELF4, RP11-64B16.2, YWHAQP9, RP11-84C10.1,
KRT18P13, CTD-2008P7.7, CTD-2335O3.2, OR13C6P, RPL23AP33, JADE1, RP11-731D1.1, NUDT4B, NUDT4P2, SAMD3, CTAGE3P, OR2T4, AF238378.7, APOOL, RP11-1J11.1, RP11-293F5.8, OR52W1, H4C13, MRGPRG, BAG4, RP11-81M19.1, NDUFA5P11, AC073610.5, AC097721.1, PKNOX2,
RP11-616M17.1, KRT8P3, HAUS1P3, RP11-261C10.8, CKS1BP6, H4C4, AC005943.2, RP11-111A24.2, RP11-475C16.1, RP3-431P23.2, RP11-684B20.1, MAPK9, OR4K11P, RP11-546B8.3, RP11-191A15.1, HMGB1P13, H3C3, HMGN2P13, H2AC8, UPF3AP2, MPTX1, SAMM50P1, MTRNR2L4, KB-288A10.17, PAPPA2,
BROX, AC003045.1, OR4A4P, OR4K8P, OR5AK1P, EIF4A1P11, RP11-583F24.4, RP11-382B18.3, CST13P, RREB1, RPL7AP8, OR52U1P, OR13C7, MYO3A, TRAPPC2P3, ZNF414, RP1-179P9.3, PRSS48, RP11-419C19.3, LCE3C, CCDC89, CTD-2336O2.2, OR4C4P, FEM1AP3, NANS,
AC026271.5, PCMTD1P2, ELOA3BP, OR52T1P, ZFP91-CNTF, TCEA3, MTCO3P28, PTCD2P1, OR2A3P, IGBP1P5, GPM6A, OR13J1, DDX10P2, RP11-108A14.2, FKBP9P1, RAB12, RPL14P1, AIMP1P1, GOLGB1, AC009491.1, AC026348.1, RP11-163O19.3, TLN2, RAF1P1, GAS2L1P2,
HNRNPA3P6, MZT1P1, CTA-246H3.11, MC3R, CTD-2528L19.4, TPMTP3, GJD3, IRF2BPL, CHCHD3P1, AL358113.1, RP11-578F21.4, KMT5AP1, OR2T35, RP11-667K14.8, SNX18P13, MIA3, AC084219.2, RPSAP36, RP4-620F22.3, OR13C1P, AC005077.8, GOLIM4, CTB-158E9.2, RP11-438O11.1, TRIM42,
TPM3P7, DOCK7, ARSDP1, PCNT, RP1-232L22__B.1, ENPP7P6, COL11A2P1, TMBIM7P, RPL30P2, RP13-39P12.2, RP11-452D12.1, RP11-178H8.3, MTRNR2L12, CHCHD4P3, RP1-28C20.1, ANKHD1, IPO7P1, RP11-574F21.3, RP11-117N2.2, HMGB1P41, RP11-665C14.1, NUTM2HP, TMEM14DP, OR8X1P, GS1-388B5.4,
AKAP9, AC002486.2, OR8U1, OR8H3, NABP1, SKA2P1, RP11-379P1.4, GAPDHP54, AC000374.1, GOLGA4, KRT19P1, RP11-15H7.2, AC083899.1, USF1P1, CHMP4BP1, RP11-342A23.1, RPL5P3, NEFMP1, FNTAP2, SBF1P1, RP11-71B7.1, TCEA1P2, L34079.2, FAM133DP, CTB-179I1.2,
ZIC5, ZSCAN23, RP11-486E2.1, RP11-432M8.1, RP11-583F24.7, BCL11A, CEACAMP4, LRRCC1, IFNNP, RPL22P11, OR51A1P, RP3-406A7.5, CRACR2A, AP000275.65, EMCN, OR52E5, RP11-296O14.2, RP11-403E24.1, MTND6P14, SPINK9, NDUFB4P10, MRM3P1, RP11-361A23.3, UNC93B8, TCHHL1,
NEUROD1, ACOT13, RP11-266I3.9, EEA1, TPM3P6, RPL36P2, SPON1, PPP1R12BP2, ADAM6, RP11-72M10.5, HS3ST3B1, RPL7P14, CTD-2146O16.1, AC004062.2, CTD-2007F2.1, OR10A4, RP11-193I22.2, SDHAP2, MYO5C, FAM133CP, AC079305.5, TUT7, CTD-2560C21.1, RPS6KA6, SLC25A39P1,
PAGE3, CICP18, RP5-972B16.2, RP11-195E2.1, RP11-366M4.1, OR13D3P, CHD7, LRRFIP2, PCLO, CDYL, RP11-639F1.3, CNNM2, GAPDHP51, KRT8P41, RSL24D1P4, FMN1, RPS27P16, RP11-603B24.1, SLC25A36P1, CTD-2193P3.1, THAP5P1, RPSAP12, OR4B2P, MAP7, BOD1L1
